# Phagolysosome

Organism: Homo sapiens
Source: Harmonizome dataset COMPARTMENTS Text-mining Protein Localization Evidence Scores 2025
Set type: cellular component
Association: protein-cellular component associations from automated text-mining of biomedical literature
Measurement: association by text-mining

A membrane-bounded intracellular vesicle formed by maturation of an early phagosome following the ingestion of particulate material by phagocytosis; during maturation, phagosomes acquire markers of late endosomes and lysosomes. (Gene Ontology, GO_0032010)

Genes (1000):
LAMP1 IFNG RAB5A IL1B ESX1 SLC11A1 TLR2 TNF IL10 LMLN CTSS TLR4 CTSD IL6 CLEC7A CD4 CYBB CASP1 CD8A CTSB MYD88 EEA1 TLR9 CSF2 IL4
IL18 LAMP2 CHAMP1 DNAH8 FBF1 MPO ITGAM LTF NOD2 CXCL8 IL1A CTSG ELANE CTSL IFNB1 PIK3C3 PDE6B CD209 ITGAX SYK TINAGL1 ATG5 CD68 CD86 CCL2
TLR3 SCARB2 TLR7 C3 SCARB1 TGFB1 LOC124905743 IL2 IL13 FCGR3B BECN1 AIM2 CD36 NLRC4 CLEC6A ATP12A CD80 CSF1 ATP4A MERTK NANOS2 CLEC4E NCF4 FCGR1A CCL3
CD40 TLR1 PKN2 MRC1 TIMD4 CXCL10 CORO1A IFNA1 NOD1 SLC48A1 MTOR TFRC NCF1 NFKB1 IRGM PIK3CG FCGR2A CLSTN1 PIK3CB ERV3-1 AKT1 ERVFRD-1 IL22 ERVW-1 PIK3CA
STAT1 RAB20 RAB14 HAMP ATAD1 TLR5 CARD9 CXCL1 DHFR ATG16L1 RUBCN IRF3 CCL5 ITGB2 ZNF395 PRTN3 RAB34 NCF2 GAPDH CFTR ATG7 TLR6 SLC11A2 IL1R1 ELF3
RIGI CD63 ATG12 RAB11A PTPRC CX3CR1 TFEB MON1A ATP7A GABARAPL1 CCR2 CCL4 GABARAPL2 CSF3 TLR8 CYBA CD163 IL5 PXDNL ICAM1 AIF1 CTSC SLC66A1 SLC40A1 PIKFYVE
HMOX1 SQSTM1 PYCARD DHFR2 ULK1 CD47 PLB1 ARG2 GULP1 VAMP8 ADGRB1 FN1 SPI1 TREM2 SIRPA CALCOCO2 DEFB4A GAS6 ACOD1 STAT3 ANXA5 UBP1 CASP3 FCGR2B MAP1LC3B
DOCK1 CGAS SRC CXCL9 GSDMD CD40LG HSPA4 CALM3 SEC22B SMPD1 AKR1C2 LGALS3 CALML5 CALML3 NLRP1 CALML6 CALML4 BPI CXCL2 HSPD1 RAB7A MFGE8 FLVCR1 IFNAR1 IL33
CIDEB C1D RAC2 VAMP7 CALR GNLY CD1D LCN2 TRAF6 IRF7 TBK1 CDC42 MCOLN1 TIRAP HPX VPS33B CD1C STAB2 CORO7-PAM16 C5AR1 PRICKLE1 ICAM3 UNC93B1 FOXP3 ACTA1
CASP8 ARL8B HIF1A MBL2 CCR7 CCZ1B APOE ABCA1 ACE2 MMP9 IRAK1 CD1B ITGAE RAB32 CYCS CCR5 IFNGR1 ATG14 IFI30 CSF1R MARCO RAB2A MEGF10 STX7 SELL
CSE1L AZU1 CD74 RAB4A ARL5B PIK3R4 STAT6 SIGLEC1 RAB10 CX3CL1 CXCR2 ELMO1 JUN MAPK3 PPARG IL15 SEC61A1 BCL2 LY75-CD302 LGALS8 VAMP3 ABCB1 AXL TMEM119 ATG3
HSP90AA1 SERPINA1 DUOX1 MAVS UVRAG AGFG1 DLC1 STX8 PANX1 LYN CLEC4D CYP27B1 CLEC9A TNFRSF1A CD83 CD44 HLA-DMA STX6 IRF1 RAB27A CXCR3 HMGB1 INS PLEKHM2 CD69
WIPI1 DEFB103A IDO1 SYT5 RAB22A MPEG1 PLG VPS45 NLRP6 RABGEF1 CIITA RHOA P2RX7 MLKL PI3 ABCG1 PGLYRP1 SLC25A21 VPS39 NLRP12 LY96 NPC1 SFTPD MEFV RHOD
WAS FASLG CEACAM8 HSP90AB1 IFIH1 DHODH DEFB4B MSR1 PADI4 ABCA4 MAP1LC3A SPHK1 RIPK1 PF4 ATG13 DNAAF2 CTSZ IFT122 CD19 CANX CD274 CCL20 APP RIPK3 TYROBP
CTSK LYST SCGB1D1 SNAP23 GZMB SOCS3 RAB35 RAB5B PTGS2 HTRA1 NFKBIA SPIC S100A8 C4B CD28 CXCR4 RB1CC1 CD276 MPPE1 RAB17 GBP1 VPS18 IRF5 RABEP1 FLOT1
SYT7 CSRP1 EGF FCER1G NELFCD RAB24 IRAK4 C4A DHX58 SUB1 SELENOP TYRP1 ARF6 RAB8A TP53 CXCL5 SOCS1 PTS CD207 VCAM1 SLC46A1 CAV1 TBX21 GUSB CHIT1
GOLPH3 FPR2 EGFR CR1 DUOX2 IDO2 RABIF XCR1 MYH14 CXCR1 JAK1 SULT1A2 VPS16 NBR1 VPS11 TBL1X CTLA4 CTRB1 ITGAL ADCY10 XPR1 IRF8 IL3 DNASE2 VTI1B
BATF3 SYNGAP1 HPRT1 CASP5 CD33 MAP1S ELMO3 GPX2 ANXA1 CTRB2 RAB7B TYRO3 GSR STAB1 SELE LAP3 MCL1 FTH1 MMP8 ATG4B RAB1B CTSE RAB5C MAPK14 PLEKHM1
TXNIP DEFB1 CYP51A1 CISH CYBRD1 IL12RB1 CTSA CD1E LTA4H GPX5 P2RY12 GYPE HCK REL B2M SLC39A14 GPX8 RAB6A LGMN ANPEP GPX3 OPTN MT1E GPX7 H6PD
RAB29 GPX6 CD55 SPHK2 SLAMF1 MYC VSIG4 CHIA VPS72 AGER THBD NLRP7 JMJD6 EIF2AK2 SCARF1 CXCL11 ERLN JAK2 PPIG STX4 ACO1 CRK CCRL2 GBP5 MAP1B
IKBKB PI4K2A NAIP STX17 FCAR ITIH4 CD200 IL9 CCL22 CCL7 NPC2 ALOX5 TAPBP PLA2G2A ANXA2 ELMO2 IL10RA MAPK1 DHPS IL34 ISG15 PRKACB IFNGR2 HGS ARF1
RELA TMSB10 UBL4A ST8SIA2 BCL10 MORN2 TLR10 ATP6V1A IL17RA HAVCR2 VAPA SORT1 IL17F SIRT1 UGCG CST7 IL4R RPE65 NFE2L2 PRKACG KEAP1 GBP7 CCL19 SLC30A1 IFI16
PKM PTX3 RAB21 FCGRT IRAK3 TPT1 COMMD10 CCR1 CXCL13 INPP5D TREM1 SLC39A8 RABAC1 WDR35 FPR1 IRF4 CCL11 HTN3 VTN FECH PECAM1 RETNLB CCL17 ANXA8L1 CXCL12
IL7 GABARAP DNM2 PLEK IGF1 NOX1 ATG10 MALT1 CXCL3 VPS33A BLVRA CFL2 MYOM2 CD300C NLRP4 SLCO6A1 TMPRSS2 SLC38A9 PF4V1 SLC2A1 SMPD2 CXCR5 MAPK8 ATOX1 PLEK2
LTA IREB2 SNX1 SLC30A4 DEFA1B VPS35 CASP9 CCR6 ATG101 CTSF TRIM21 TSG101 SERPINH1 ABCB6 ALAD BCR TNFSF13B FCN1 SELPLG CEACAM6 HSPA5 ASAH1 FXYD1 VDAC1 EPB41
OSBP CLPB PLA2G15 IFITM3 CTRL F3 DEFB130A DNPEP H3-7 NLRP10 CCL18 ATP6V1B2 CCL21 H3-5 H3C13 MMP7 IFNA2 H3-4 H3C7 CD81 VIPR1 MREG H2BC21 ADAM17 APOA1
LGALS9 ATP6V1D BAX IL1RN H3-3B ENO1 FLOT2 PRKN ATP6V0A1 WDR44 C1QA ANK2 P2RY2 CYP3A4 MB HLA-A CHUK OLR1 PRKCA HSPE1 FZR1 PFN1 BCL2L1 HMOX2 GLRX
TNFSF10 TRAF3 RAB23 RAB8B HFE RAB43 GBP2 IGF2R BTK LOC102724560 CCL8 PTPRA CD38 LGALS4 CLTC CTSH RHOG SPTLC2 S100A9 FUT4 PTPRB RAG1 CD9 NCAM1 WIPI2
CD46 FOS NLRX1 CFH CD200R1 ALOX15 KDELR1 CD59 WASL FADD ENTPD2 FLT3LG ACE GSDMA CLEC4F PLA2G10 HSPA8 CLCN7 ENTPD1 AOC3 STOM BIN1 CCDC93 SOD2 OCRL
IL3RA HMGCR LOC107987479 FYCO1 SLPI OGA RHEB CREB1 VAV1 GLB1 PDCD1 ADAM10 HMBS IFNAR2 PFN4 PIGR VWF TNFSF11 CCL1 PFN3 VAPB TRIM16 ECE1 KCNH2 ATP6V0D1
GFAP STAT2 TFR2 RAB31 PPA1 SLC6A4 NCR1 CASP7 C3AR1 OSBPL1A EPS15 CCDC22 CLTCL1 PLCG2 STEAP3 GPT TOLLIP SLC25A37 STIM1 RELB RAP2B IKBKG SGSM3 TCIRG1 CEBPB
ITGAV SOD1 VPS8 APOL1 SPTLC1 SLC34A1 SNX9 IRGC XPO1 SPTLC3 SNAPIN ABL1 BACE1 TFE3 FTL RPS6KB1 EEF1A1 PDCD1LG2 NLRC5 ERAP1 PTEN IAPP SNX3 MTM1 DNTT
FURIN MAF LTB4R LAMTOR2 MAP3K7 XKR8 CLEC4C MOGS IL10RB PI4KB PPBP EZR LYZ LRRK2 CXXC1 SNCA GPR132 HJV SRMS GSK3B TGFBRAP1 LOX HVCN1 PRSS57 REG3G
RAB38 IL26 CD27 CLCN3 MX1 TJP1 POTEF DRAM2 A2M HSP90B1 CEPT1 IL16 STAT5A FCN2 TICAM1 DNAJB1 AMPH KIT CEACAM1 IL22RA1 IKBKE GC SIGLEC10 RAB39A ICAM2
TREX1 CD24 HLA-E PINK1 NEK7 CD34 XDH PTPN1 CCR3 COMMD1 LGALS9C TAC4 MSN PROS1 STX2 S1PR2 INHA KLRK1 TYK2 CD93 ANKH ATF3 GATA3 GAPVD1 MAP1LC3C
SYT12 MMP1 DRAM1 PTAFR PGK1 HOXB8 CXCL16 ARF3 PRDX2 NR1D1 TIMP1 IL6R SERPINB1 SNX10 HLA-DRB1 AMBRA1 CTNNB1 PIM2 LBP CYP2C8 BCL2L11 CEACAM21 LCK DICER1 TPI1
KNG1 IDH1 FCN3 NCR2 THBS1 VPS29 MAN2B1 VPS4A ACP5 PTPN11 MARCKS TNFSF4 CP CCL24 GRN LILRB1 PLA2G4A C5 BST2 ENTPD8 PI4K2B TNFAIP3 ZNF740 ACKR2 SMURF1
SLC36A2 TSLP CLEC5A LAMTOR4 CLPP CFP CLEC4A GPR65 VIPAS39 HBEGF PPARD ABCG2 KCTD11 CERK DNASE1 TG TGFA NANOS3 STING1 UCP2 PSEN1 GZMA ABCB5 IL32 MAPT
AGXT VPS26A TXN2 AHR LEP VASP S100A7 COLEC12 SIRT2 ASPG SNX6 PPARA ATP6V1H TNFRSF1B BEST1 ATL1 IFNA17 HLA-B IL12RB2 LCN8 PTPN6 STAT5B LRSAM1 RAPGEF3 SLC31A2
APAF1 UROD PPP1R9B ACO2 NR2C2 RAB1A S1PR3 LAMTOR1 TTR C1R SHPK IFNL1 SLC37A2 TFEC GPLD1 SARS1 YKT6 NCOA4 PROCR TAB2 CH25H ABCC1 CLEC12A ATP6V1G1 IFIT1

Link: http://amigo.geneontology.org/amigo/term/GO:0032010
